Organism: Homo sapiens
Source: Enrichr library Rummagene kinases
Set type: gene sets mined from supplementary tables of open-access papers
Resource: https://rummagene.com/

Genes (11):
- AGRN (agrin)
- ADRA1A (adrenoceptor alpha 1A)
- AHR (aryl hydrocarbon receptor)
- AGR2 (anterior gradient 2, protein disulphide isomerase family member)
- ADM (adrenomedullin)
- ADAMTS1 (ADAM metallopeptidase with thrombospondin type 1 motif 1)
- ALDH1A1 (aldehyde dehydrogenase 1 family member A1)
- ALB (albumin)
- AKAP8L (A-kinase anchoring protein 8 like)
- AIF1L (allograft inflammatory factor 1 like)
- AHNAK (AHNAK nucleoprotein)

Set: PMC3898078-1471-2164-15-40-S1.pdf-1-ACVR1 ACVR1
Study: PMC3898078
